axis elongation involved in somitogenesis
Mus musculus, miEAA, miRPathDB GO Biological process mature

microRNAs (2):
- mmu-miR-291a-5p
- mmu-miR-291b-5p
